Organism: Homo sapiens
Source: miEAA, miRTarBase mature

microRNAs (14):
hsa-miR-30e-3p, hsa-miR-30a-3p, hsa-miR-32-5p, hsa-miR-30d-3p, hsa-miR-548aj-5p, hsa-miR-548aw, hsa-miR-548g-5p, hsa-miR-92a-3p, hsa-miR-1468-3p, hsa-miR-548f-5p, hsa-miR-5700, hsa-miR-92b-3p, hsa-miR-155-5p, hsa-miR-548x-5p

microRNA set: SELENOT
